Organism: Homo sapiens
Source: Probes & Drugs

Targets (11):
- ALDH1A1 (aldehyde dehydrogenase 1 family member A1): biochemical pActivity 4.9
- APEX1 (apurinic/apyrimidinic endodeoxyribonuclease 1): biochemical pActivity 4.65
- CTDSP1 (CTD small phosphatase 1): biochemical pActivity 5.39
- GLMU: biochemical pActivity 4.09
- KDM4E (lysine demethylase 4E): biochemical pActivity 4.4
- KMT2A (lysine methyltransferase 2A): biochemical pActivity 4.55
- MAPT (microtubule associated protein tau): biochemical pActivity 5.03
- MEN1 (menin 1): biochemical pActivity 4.55
- POLB (DNA polymerase beta): biochemical pActivity 4.9
- RECQL (RecQ like helicase): biochemical pActivity 4.45
- TDP1 (tyrosyl-DNA phosphodiesterase 1): biochemical pActivity 4.8

Compound: PD226557
